# Iron metabolism disorders

Organism: Homo sapiens
Source: Harmonizome dataset WikiPathways Pathways 2024
Set type: pathway
Association: protein-pathway associations from curated pathways
Measurement: association by literature curation

Genes (17):
PANK2 UQCRFS1 FTL CP HAMP CYBRD1 HFE TF FTH1 TFR2 BCS1L TFRC HJV HEPH STEAP3 SLC11A2 SLC40A1

Link: https://www.wikipathways.org/pathways/WP5172.html
